regulation of T cell tolerance induction
Mus musculus, Gene Ontology annotations

Any process that modulates the frequency, rate, or extent of T cell tolerance induction.

Identifier: GO:0002664
Synonyms: regulation of T lymphocyte tolerance induction; regulation of T-cell tolerance induction; regulation of T-lymphocyte tolerance induction
Parent terms: is a regulation of tolerance induction
Regulates: regulates T cell tolerance induction
Child terms with annotated genes: negative regulation of T cell tolerance induction (1); positive regulation of T cell tolerance induction (7); regulation of T cell anergy (8); regulation of peripheral T cell tolerance induction (3)
Aspect: biological process
Evidence codes: IBA biological aspect of ancestor; IEA electronic annotation; ISO sequence orthology

Genes annotated directly (1):
- Il2ra (interleukin 2 receptor, alpha chain): involved in, IBA; IEA; ISO

Further genes annotated to more specific terms (12):
- Btla (B and T lymphocyte associated)
- Cblb (Cbl proto-oncogene b)
- Cd3e (CD3 antigen, epsilon polypeptide)
- Cd86 (CD86 antigen)
- Foxp3 (forkhead box P3)
- Ido1 (indoleamine 2,3-dioxygenase 1)
- Itch (itchy, E3 ubiquitin protein ligase)
- Nr5a2 (nuclear receptor subfamily 5, group A, member 2)
- Phlpp1 (PH domain and leucine rich repeat protein phosphatase 1)
- Runx1 (runt related transcription factor 1)
- Tgfbr2 (transforming growth factor, beta receptor II)
- Tnfrsf14 (tumor necrosis factor receptor superfamily, member 14 (herpesvirus entry mediator))
